Organism: Homo sapiens
Source: Enrichr library Jensen DISEASES
Set type: genes associated with a disease
Resource: http://diseases.jensenlab.org/

Genes (39):
- SOD1 (superoxide dismutase 1)
- TARDBP (TAR DNA binding protein)
- PSEN1 (presenilin 1)
- SMUG1 (single-strand-selective monofunctional uracil-DNA glycosylase 1)
- SEMA3A (semaphorin 3A)
- TRN-GTT2
- TNPO1 (transportin 1)
- CHMP2B (charged multivesicular body protein 2B)
- NPLOC4 (NPL4 homolog, ubiquitin recognition factor)
- GRN (granulin precursor)
- UBQLN2 (ubiquilin 2)
- CBS (cystathionine beta-synthase)
- INA (internexin neuronal intermediate filament protein alpha)
- TMEM106B (transmembrane protein 106B)
- DCTN1 (dynactin subunit 1)
- HNRNPA3 (heterogeneous nuclear ribonucleoprotein A3)
- RBM8A (RNA binding motif protein 8A)
- CHCHD10 (coiled-coil-helix-coiled-coil-helix domain containing 10)
- POLDIP3 (DNA polymerase delta interacting protein 3)
- RBM45 (RNA binding motif protein 45)
- SMCR8 (SMCR8-C9orf72 complex subunit)
- SQSTM1 (sequestosome 1)
- C9orf72 (C9orf72-SMCR8 complex subunit)
- TRA2B (transformer 2 beta homolog)
- RUNDC3A (RUN domain containing 3A)
- TREM2 (triggering receptor expressed on myeloid cells 2)
- HSA-MIR-659-3P
- GLI3 (GLI family zinc finger 3)
- ADAMTS2 (ADAM metallopeptidase with thrombospondin type 1 motif 2)
- VCP (valosin containing protein)
- WDR41 (WD repeat domain 41)
- WNT2 (Wnt family member 2)
- TBK1 (TANK binding kinase 1)
- IFT74 (intraflagellar transport 74)
- YWHAQ (tyrosine 3-monooxygenase/tryptophan 5-monooxygenase activation protein theta)
- FUS (FUS DNA/RNA binding protein)
- HNRNPA1 (heterogeneous nuclear ribonucleoprotein A1)
- MATR3 (matrin 3)
- PSEN2 (presenilin 2)

Set: Frontotemporal dementia
